Organism: Caenorhabditis elegans
Source: Alliance of Genome Resources curated wild-type expression

Genes expressed here (2):
- elt-6 (Transcription factor elt-6): (Nematoda Life Stage, in situ reporter) PMID:11532911
- egl-18 (Putative transcription factor egl-18): (Nematoda Life Stage, in situ reporter) PMID:11532911

Structure: ABalaaaarla
embryonic cell
Identifier: WBbt:0006601
Parent terms: is a apoptotic cell; is a embryonic cell
